Organism: Homo sapiens
Source: MSigDB 2026.2.Hs, GO biological process

Members (11):
- CD300A (CD300a molecule)
- CD22 (CD22 molecule)
- CD72 (CD72 molecule)
- LYN (LYN proto-oncogene, Src family tyrosine kinase)
- FCGR2B (Fc gamma receptor IIb)
- FCRL3 (Fc receptor like 3)
- PTPN6 (protein tyrosine phosphatase non-receptor type 6)
- CD5 (CD5 molecule)
- LPXN (leupaxin)
- MIR34A (microRNA 34a)
- GPS2 (G protein pathway suppressor 2)

Set: GOBP_NEGATIVE_REGULATION_OF_B_CELL_RECEPTOR_SIGNALING_PATHWAY
negative regulation of B cell receptor signaling pathway
Exact source: GO:0050859
